Compounds and their targets, DGIdb
Organism: Homo sapiens
Each line gives the genes, then the name.

APBB1 (TTD) -> RNR INHIBITOR COH29
APBB1 (TTD); F10 (TTD) -> TRIMETHOPRIM/SULFADOXINE
APC (CIViC, JAX-CKB) -> JW55
APC (CIViC, JAX-CKB); KIT (JAX-CKB); CTNNB1 (JAX-CKB) -> G007-LK
APC (JAX-CKB) -> PKF115-584
APC (JAX-CKB) -> MF tricyclic
APC (JAX-CKB) -> CCT036477
APC (JAX-CKB) -> CCT031374
APC (JAX-CKB) -> iCRT-3
APC (JAX-CKB) -> NC043
APC (JAX-CKB) -> iCRT-14
APC (JAX-CKB) -> G-631
APC (JAX-CKB) -> ICG-001
APC (JAX-CKB) -> TETMYB DNA VACCINE
APC (JAX-CKB) -> TASIN-1
APC (JAX-CKB) -> FH535
APC (JAX-CKB) -> StAx-35
APC (JAX-CKB) -> JW74
APC (JAX-CKB) -> CGP049090
APC (JAX-CKB) -> CCT070535
APC (JAX-CKB) -> iCRT-5
APC (JAX-CKB) -> IWR-1
APC (JAX-CKB) -> JW67
APC (JAX-CKB) -> K-756
APC (JAX-CKB); BRAF (JAX-CKB) -> PYRVINIUM
APC (JAX-CKB); KIT (JAX-CKB) -> XAV939
APCS (antibody, inhibitor; ChEMBL, GuideToPharmacology, TTD) -> DEZAMIZUMAB
APCS (inhibitor, modulator; ChEMBL, GuideToPharmacology, TTD) -> MIRIDESAP
APEH (inhibitor; GuideToPharmacology); FAP (inhibitor; GuideToPharmacology) -> ARI-3099
APEX1 (DTC) -> DCMU
APEX1 (DTC) -> VITEXIN
APEX1 (DTC) -> CEPHALORIDINE
APEX1 (DTC) -> PERSEITOL
APEX1 (DTC) -> SENNOSIDE A
APEX1 (DTC); BAZ2B (DTC) -> PROPIDIUM
APEX1 (DTC); GRM1 (inhibitor; GuideToPharmacology) -> LY367385
APEX1 (DTC); KCNH2 (DTC) -> IOFETAMINE HYDROCHLORIDE
APEX1 (DTC); KCNH2 (DTC) -> DEXPROPRANOLOL HYDROCHLORIDE
APEX1 (DTC); RECQL (DTC); POLK (DTC) -> ROBINETIN
APEX1 (DTC); TDP1 (DTC) -> PROPAZINE
